retinitis pigmentosa 25
Homo sapiens, Alliance of Genome Resources disease annotations

A retinitis pigmentosa that has material basis in mutation in the EYS gene on chromosome 6q12.

Identifier: DOID:0110384
Synonyms: EYS-RELATED CONDITION; EYS-RELATED DISORDERS; retinitis pigmentosa type 25; RP25
Parent terms: is a autosomal recessive disease; is a retinitis pigmentosa
Evidence codes: IAGP association of genotype and phenotype

Associated genes (1):
- EYS (EGF-like photoreceptor maintenance factor): implicated, IAGP
